# Colorectal Neoplasms, Hereditary Nonpolyposis

Organism: Homo sapiens
Source: Harmonizome dataset CTD Gene-Disease Associations
Set type: disease
Association: gene-disease associations by manual literature curation
Measurement: association by literature curation

Genes (7):
APC, PMS2, TGFBR2, MLH3, MLH1, MSH2, MSH6

Link: http://ctdbase.org/detail.go?type=disease&acc=MESH:D003123
